# ZNF331 (zinc finger protein 331)

Organism: Homo sapiens
Source: ChEA3 tissue library, brain
Content: genes co-expressed with the factor in samples of this tissue

Co-expressed genes (300):
AP000925.2, RP3-382I10.3, CNTNAP5, RBM22P4, KRT18P35, KRT8P20, ARID1B, DPPA5P1, RP11-460E7.9, RP11-15J10.9, CTD-2298J14.1, AC068287.1, ZNF767P, ZNF75D, RP11-974F13.5, RP11-1060J15.5, L3MBTL1, IGLV4-60, PRAMEF20, BNIP3P31, STRCP1, ATP5F1AP4, RP11-48B3.2, SGCD, AC128677.3,
ANKRD10, TRBV26, NMUR2, HTN1, ARL17B, LDHAL6CP, CEACAM3, GADL1, AC023491.2, RP11-326L9.2, SPDYE8, RPL21P121, AL355480.4, PHC1, PHIP, TANC1, SHISA9, DHDDS, RP11-974F13.1, NPY1R, RAD52, ACSM2B, ANKLE1, OR6W1P, GTF2IRD2B,
OLA1P3, RDH16, CYSLTR1, SFT2D2, EIF4E, CFAP69, POGZ, LINC02898, ASTN2, RPL7AP65, SLC4A8, CTD-2554C21.2, CA5B, KCNE4, ZNF34, HSPE1P11, ZC3H11D, ERVW-1, ZSCAN30, RP11-124L9.2, PSMD5, PTBP2, AL513412.1, TIGD1, ZNF471,
RP11-305O4.2, CDH18, MMS22L, DCUN1D3, AC006449.1, AC006449.2, TCAF2, RP11-568K15.1, BCAS3, BNIP3P42, TOGARAM2, PPP6R3, C4BPB, TMEM212, KLRD1, SPDYE11, SPDYE9, OSGEP, AC006987.4, PARP15, PCDHGA4, RP11-299A16.1, AL365202.1, RASEF, SPDYE5,
BNIP3P13, XAF1, RP5-1120P11.4, MPV17L, WDPCP, ACSM6, C15orf40, TPH2, SPATA6L, AKR1B15, NXNL2, ACSM2A, ASB3, POM121L7P, KYNU, GTF2IP7, RP11-153M7.3, ESR2, CATSPER2, AC005722.4, PNISR, KCNV1, UGT1A1, GALR1, CSPG4P12,
STAG3L3, ACOT11, ARHGAP15, HTRA4, BUB1B, ZNF638, SPDYE18, GSTO2, RBM6, RPAP2, FAM241A, IVNS1ABP, RP1-76C18.1, HSD17B2, SHISAL2A, TBC1D8, KIR3DX1, CCDC125, LCLAT1, OPRM1, RALGAPA2, SULT1B1, CLN5, AL023806.1, XRRA1,
FRK, SNX29P2, CENPC, INTU, ATP10B, REL, INSL6, CTD-2195M15.1, TRAPPC3L, MED12L, CHD9, CKMT1A, CCDC38, AP002962.1, TPTEP1, MORC4, RGPD5, ADH4, RP4-669L17.8, TPTE2P2, POU2AF1, APOL4, HTN3, RP11-455G16.1, ANKRD36C,
CFLAR, AC009237.8, REXO1L1P, MIPOL1, IGFL4, MIA-RAB4B, POLR2J3, FSIP2, PAAF1, RP11-484L7.2, MYLK3, OPRD1, RLIMP1, ZNF519, PISD, FBXO15, SUMO2P19, CFAP99, CDKL1, FAM228B, RP11-467H10.1, KLF8, PDE6A, NPAP1, CCDC144A,
EPPIN, RP11-749H20.3, MIA, CDH12P2, TECRL, SBNO1, TMC2, PON3, H1-12P, VNN3P, BNIP3P10, ABCA9, RPL7P28, CAPS2, ABCC9, POTEC, TMEM45A, IKZF3, AC073333.1, SPTLC3, THUMPD1, TMEM192, NIBAN3, RP11-536C10.3, ADAMTSL3,
RSPH3, SLC22A25, PRRG4, N4BP2L2, CCDC122, SLC30A2, TRO, CACUL1, GARNL3, RPS6KA5, NSUN5P1, ANKRD36B, MDM4, RBM25, DNAH6, HELB, CEP192, TRA2A, EEF1A1P3, AC008072.1, FABP2, RP4-635E18.9, BLOC1S6, F2RL3, RYR3,
TBC1D32, STRC, GOLGA6L5P, PKD1L2, PCMTD1, CASP2, AKR1B1P6, PDCD4, ZNF530, SULT1C5P, EFCAB3, CD180, SERPINA10, SLC5A4, GLB1L3, SHOC1, SAR1B, TBC1D8B, PRR13P3, DELEC1, OCLN, HIGD1AP16, FBXO48, FCRL5, SLFN12L,
RANBP17, RP11-307A17.2, ZNF716, DCLRE1C, ADAM32, SLC39A10, CFAP54, SLC14A2, ZNF662, ABCA6, ATRX, ZNF562, SSBP2, NEMF, PPARGC1B, TARBP1, FMO5, RP5-1000K24.2, RP11-526A4.1, AMD1P4, TCF4, LSM12, ALPK1, ODF2L, RP11-490K7.4
